mesocardia
Mus musculus (genes given as human orthologs), Harmonizome dataset MPO Gene-Phenotype Associations

Mesocardia is a abnormal location of the heart in which the heart is in a midline position and the longitudinal axis of the heart lies in the mid-sagittal plane. (Human Phenotype Ontology, HP_0011599)

Link: http://www.informatics.jax.org/searches/Phat.cgi?id=MP:0000650
Set type: phenotype
Association: gene-phenotype associations from phenotyping studies of knockout mice
Measurement: association by various assays depending on phenotype

Genes (12):
- PKD2 (polycystin 2, transient receptor potential cation channel)
- DNAH11 (dynein axonemal heavy chain 11)
- MGRN1 (mahogunin ring finger 1)
- ODAD2 (outer dynein arm docking complex subunit 2)
- TBC1D32 (TBC1 domain family member 32)
- ACVR2B (activin A receptor type 2B)
- CITED2 (Cbp/p300 interacting transactivator with ED-rich tail 2)
- PCSK5 (proprotein convertase subtilisin/kexin type 5)
- MEGF8 (multiple EGF like domains 8)
- DNAH5 (dynein axonemal heavy chain 5)
- RFX3 (regulatory factor X3)
- CFC1 (cryptic, EGF-CFC family member 1)
